Organism: Homo sapiens
Source: Probes & Drugs

Targets (9):
- ALDH1A1 (aldehyde dehydrogenase 1 family member A1): biochemical pActivity 4.4
- FFP: biochemical pActivity 4.45
- FTL (ferritin light chain): biochemical pActivity 4.45
- HPGD (15-hydroxyprostaglandin dehydrogenase): biochemical pActivity 4.4
- HSD17B10 (hydroxysteroid 17-beta dehydrogenase 10): biochemical pActivity 4.6
- L3MBTL1 (L3MBTL histone methyl-lysine binding protein 1): biochemical pActivity 4.9
- LEF: biochemical pActivity 7.2
- RORC (RAR related orphan receptor C): biochemical pActivity 4.75
- TGR: biochemical pActivity 4.3

Compound: WAY-627662
